Organism: Homo sapiens
Source: GTRD 20.06 (part 5 of 11)
Method: at least one ChIP-seq meta-cluster of the factor in the promoter, -1000 to +100 bp from the transcription start site

Bound genes, continued:
ENSG00000248554 ENSG00000248564 ENSG00000248568 ENSG00000248569 ENSG00000248571 ENSG00000248577 ENSG00000248578 ENSG00000248587 ENSG00000248590 ENSG00000248613 ENSG00000248621 ENSG00000248641 ENSG00000248668 ENSG00000248676 ENSG00000248682 ENSG00000248693 ENSG00000248717 ENSG00000248725 ENSG00000248727 ENSG00000248751 ENSG00000248767 ENSG00000248780 ENSG00000248795 ENSG00000248796 ENSG00000248817
ENSG00000248821 ENSG00000248840 ENSG00000248846 ENSG00000248861 ENSG00000248873 ENSG00000248884 ENSG00000248895 ENSG00000248916 ENSG00000248925 ENSG00000248949 ENSG00000248955 ENSG00000248986 ENSG00000248993 ENSG00000248996 ENSG00000248999 ENSG00000249012 ENSG00000249013 ENSG00000249028 ENSG00000249031 ENSG00000249055 ENSG00000249056 ENSG00000249065 ENSG00000249079 ENSG00000249081 ENSG00000249085
ENSG00000249096 ENSG00000249098 ENSG00000249112 ENSG00000249116 ENSG00000249129 ENSG00000249141 ENSG00000249149 ENSG00000249189 ENSG00000249209 ENSG00000249212 ENSG00000249215 ENSG00000249219 ENSG00000249240 ENSG00000249249 ENSG00000249255 ENSG00000249264 ENSG00000249266 ENSG00000249271 ENSG00000249282 ENSG00000249283 ENSG00000249311 ENSG00000249312 ENSG00000249330 ENSG00000249333 ENSG00000249334
ENSG00000249337 ENSG00000249345 ENSG00000249347 ENSG00000249360 ENSG00000249372 ENSG00000249406 ENSG00000249410 ENSG00000249421 ENSG00000249423 ENSG00000249433 ENSG00000249435 ENSG00000249460 ENSG00000249465 ENSG00000249485 ENSG00000249490 ENSG00000249494 ENSG00000249540 ENSG00000249572 ENSG00000249590 ENSG00000249599 ENSG00000249649 ENSG00000249650 ENSG00000249669 ENSG00000249673 ENSG00000249679
ENSG00000249738 ENSG00000249740 ENSG00000249741 ENSG00000249773 ENSG00000249779 ENSG00000249786 ENSG00000249790 ENSG00000249819 ENSG00000249840 ENSG00000249844 ENSG00000249846 ENSG00000249852 ENSG00000249881 ENSG00000249888 ENSG00000249898 ENSG00000249936 ENSG00000249967 ENSG00000249986 ENSG00000249996 ENSG00000250017 ENSG00000250030 ENSG00000250031 ENSG00000250038 ENSG00000250039 ENSG00000250053
ENSG00000250061 ENSG00000250076 ENSG00000250080 ENSG00000250082 ENSG00000250099 ENSG00000250103 ENSG00000250105 ENSG00000250114 ENSG00000250129 ENSG00000250156 ENSG00000250159 ENSG00000250202 ENSG00000250214 ENSG00000250222 ENSG00000250238 ENSG00000250243 ENSG00000250244 ENSG00000250247 ENSG00000250256 ENSG00000250258 ENSG00000250264 ENSG00000250282 ENSG00000250293 ENSG00000250299 ENSG00000250309
ENSG00000250316 ENSG00000250325 ENSG00000250329 ENSG00000250332 ENSG00000250339 ENSG00000250343 ENSG00000250344 ENSG00000250346 ENSG00000250347 ENSG00000250349 ENSG00000250362 ENSG00000250377 ENSG00000250381 ENSG00000250384 ENSG00000250385 ENSG00000250387 ENSG00000250391 ENSG00000250398 ENSG00000250400 ENSG00000250417 ENSG00000250424 ENSG00000250432 ENSG00000250448 ENSG00000250461 ENSG00000250472
ENSG00000250474 ENSG00000250496 ENSG00000250507 ENSG00000250517 ENSG00000250519 ENSG00000250522 ENSG00000250523 ENSG00000250535 ENSG00000250536 ENSG00000250538 ENSG00000250560 ENSG00000250562 ENSG00000250568 ENSG00000250574 ENSG00000250600 ENSG00000250609 ENSG00000250613 ENSG00000250622 ENSG00000250629 ENSG00000250634 ENSG00000250644 ENSG00000250645 ENSG00000250654 ENSG00000250656 ENSG00000250666
ENSG00000250684 ENSG00000250692 ENSG00000250705 ENSG00000250711 ENSG00000250715 ENSG00000250716 ENSG00000250727 ENSG00000250762 ENSG00000250770 ENSG00000250771 ENSG00000250801 ENSG00000250825 ENSG00000250848 ENSG00000250850 ENSG00000250853 ENSG00000250860 ENSG00000250900 ENSG00000250906 ENSG00000250909 ENSG00000250913 ENSG00000250938 ENSG00000250966 ENSG00000250979 ENSG00000250995 ENSG00000250999
ENSG00000251001 ENSG00000251015 ENSG00000251018 ENSG00000251032 ENSG00000251038 ENSG00000251066 ENSG00000251078 ENSG00000251079 ENSG00000251101 ENSG00000251107 ENSG00000251108 ENSG00000251112 ENSG00000251123 ENSG00000251131 ENSG00000251151 ENSG00000251161 ENSG00000251171 ENSG00000251186 ENSG00000251188 ENSG00000251193 ENSG00000251196 ENSG00000251203 ENSG00000251204 ENSG00000251209 ENSG00000251215
ENSG00000251234 ENSG00000251273 ENSG00000251279 ENSG00000251288 ENSG00000251298 ENSG00000251301 ENSG00000251304 ENSG00000251309 ENSG00000251317 ENSG00000251322 ENSG00000251333 ENSG00000251356 ENSG00000251357 ENSG00000251396 ENSG00000251405 ENSG00000251431 ENSG00000251435 ENSG00000251440 ENSG00000251445 ENSG00000251450 ENSG00000251455 ENSG00000251461 ENSG00000251463 ENSG00000251467 ENSG00000251483
ENSG00000251485 ENSG00000251504 ENSG00000251508 ENSG00000251516 ENSG00000251521 ENSG00000251526 ENSG00000251535 ENSG00000251537 ENSG00000251539 ENSG00000251550 ENSG00000251569 ENSG00000251583 ENSG00000251593 ENSG00000251604 ENSG00000251619 ENSG00000251624 ENSG00000251648 ENSG00000251670 ENSG00000251680 ENSG00000251682 ENSG00000251689 ENSG00000252011 ENSG00000252045 ENSG00000252139 ENSG00000252211
ENSG00000252408 ENSG00000252410 ENSG00000252690 ENSG00000252719 ENSG00000252804 ENSG00000252839 ENSG00000252850 ENSG00000253079 ENSG00000253100 ENSG00000253111 ENSG00000253120 ENSG00000253125 ENSG00000253126 ENSG00000253133 ENSG00000253172 ENSG00000253173 ENSG00000253180 ENSG00000253181 ENSG00000253186 ENSG00000253213 ENSG00000253217 ENSG00000253218 ENSG00000253224 ENSG00000253234 ENSG00000253242
ENSG00000253261 ENSG00000253265 ENSG00000253269 ENSG00000253288 ENSG00000253299 ENSG00000253320 ENSG00000253329 ENSG00000253330 ENSG00000253338 ENSG00000253341 ENSG00000253364 ENSG00000253379 ENSG00000253382 ENSG00000253385 ENSG00000253390 ENSG00000253395 ENSG00000253396 ENSG00000253410 ENSG00000253415 ENSG00000253422 ENSG00000253428 ENSG00000253454 ENSG00000253456 ENSG00000253460 ENSG00000253477
ENSG00000253480 ENSG00000253483 ENSG00000253535 ENSG00000253541 ENSG00000253546 ENSG00000253549 ENSG00000253552 ENSG00000253553 ENSG00000253563 ENSG00000253569 ENSG00000253570 ENSG00000253582 ENSG00000253603 ENSG00000253606 ENSG00000253618 ENSG00000253633 ENSG00000253653 ENSG00000253666 ENSG00000253669 ENSG00000253676 ENSG00000253683 ENSG00000253688 ENSG00000253691 ENSG00000253695 ENSG00000253697
ENSG00000253698 ENSG00000253701 ENSG00000253720 ENSG00000253755 ENSG00000253785 ENSG00000253798 ENSG00000253799 ENSG00000253810 ENSG00000253817 ENSG00000253820 ENSG00000253840 ENSG00000253841 ENSG00000253852 ENSG00000253853 ENSG00000253865 ENSG00000253882 ENSG00000253884 ENSG00000253889 ENSG00000253893 ENSG00000253897 ENSG00000253906 ENSG00000253908 ENSG00000253912 ENSG00000253913 ENSG00000253917
ENSG00000253919 ENSG00000253921 ENSG00000253924 ENSG00000253954 ENSG00000253961 ENSG00000253963 ENSG00000253966 ENSG00000253981 ENSG00000254010 ENSG00000254013 ENSG00000254027 ENSG00000254054 ENSG00000254064 ENSG00000254065 ENSG00000254067 ENSG00000254091 ENSG00000254100 ENSG00000254105 ENSG00000254114 ENSG00000254124 ENSG00000254131 ENSG00000254140 ENSG00000254151 ENSG00000254197 ENSG00000254198
ENSG00000254213 ENSG00000254215 ENSG00000254223 ENSG00000254225 ENSG00000254240 ENSG00000254244 ENSG00000254255 ENSG00000254262 ENSG00000254265 ENSG00000254271 ENSG00000254275 ENSG00000254279 ENSG00000254286 ENSG00000254294 ENSG00000254309 ENSG00000254320 ENSG00000254332 ENSG00000254333 ENSG00000254348 ENSG00000254363 ENSG00000254367 ENSG00000254388 ENSG00000254427 ENSG00000254428 ENSG00000254454
ENSG00000254455 ENSG00000254479 ENSG00000254481 ENSG00000254483 ENSG00000254487 ENSG00000254489 ENSG00000254496 ENSG00000254502 ENSG00000254518 ENSG00000254522 ENSG00000254547 ENSG00000254553 ENSG00000254554 ENSG00000254590 ENSG00000254596 ENSG00000254601 ENSG00000254610 ENSG00000254616 ENSG00000254621 ENSG00000254633 ENSG00000254635 ENSG00000254644 ENSG00000254670 ENSG00000254678 ENSG00000254680
ENSG00000254687 ENSG00000254692 ENSG00000254699 ENSG00000254702 ENSG00000254706 ENSG00000254725 ENSG00000254727 ENSG00000254728 ENSG00000254732 ENSG00000254733 ENSG00000254755 ENSG00000254758 ENSG00000254762 ENSG00000254774 ENSG00000254779 ENSG00000254780 ENSG00000254786 ENSG00000254791 ENSG00000254812 ENSG00000254816 ENSG00000254842 ENSG00000254851 ENSG00000254854 ENSG00000254855 ENSG00000254860
ENSG00000254871 ENSG00000254884 ENSG00000254887 ENSG00000254893 ENSG00000254894 ENSG00000254929 ENSG00000254949 ENSG00000254966 ENSG00000254973 ENSG00000254979 ENSG00000254988 ENSG00000255000 ENSG00000255007 ENSG00000255016 ENSG00000255045 ENSG00000255050 ENSG00000255052 ENSG00000255054 ENSG00000255073 ENSG00000255074 ENSG00000255085 ENSG00000255088 ENSG00000255091 ENSG00000255093 ENSG00000255104
ENSG00000255111 ENSG00000255121 ENSG00000255136 ENSG00000255138 ENSG00000255139 ENSG00000255144 ENSG00000255145 ENSG00000255147 ENSG00000255166 ENSG00000255182 ENSG00000255193 ENSG00000255198 ENSG00000255213 ENSG00000255234 ENSG00000255236 ENSG00000255239 ENSG00000255254 ENSG00000255257 ENSG00000255267 ENSG00000255292 ENSG00000255293 ENSG00000255300 ENSG00000255318 ENSG00000255326 ENSG00000255329
ENSG00000255330 ENSG00000255339 ENSG00000255354 ENSG00000255356 ENSG00000255361 ENSG00000255397 ENSG00000255400 ENSG00000255422 ENSG00000255432 ENSG00000255439 ENSG00000255441 ENSG00000255443 ENSG00000255457 ENSG00000255463 ENSG00000255507 ENSG00000255508 ENSG00000255513 ENSG00000255515 ENSG00000255517 ENSG00000255518 ENSG00000255530 ENSG00000255533 ENSG00000255535 ENSG00000255539 ENSG00000255551
ENSG00000255568 ENSG00000255575 ENSG00000255581 ENSG00000255585 ENSG00000255595 ENSG00000255606 ENSG00000255641 ENSG00000255642 ENSG00000255663 ENSG00000255669 ENSG00000255679 ENSG00000255703 ENSG00000255725 ENSG00000255726 ENSG00000255730 ENSG00000255734 ENSG00000255760 ENSG00000255807 ENSG00000255819 ENSG00000255835 ENSG00000255838 ENSG00000255864 ENSG00000255872 ENSG00000255875 ENSG00000255883
ENSG00000255900 ENSG00000255909 ENSG00000255910 ENSG00000255916 ENSG00000255921 ENSG00000255933 ENSG00000255949 ENSG00000255958 ENSG00000255966 ENSG00000255967 ENSG00000255968 ENSG00000255972 ENSG00000255992 ENSG00000256004 ENSG00000256007 ENSG00000256028 ENSG00000256030 ENSG00000256035 ENSG00000256073 ENSG00000256077 ENSG00000256081 ENSG00000256083 ENSG00000256100 ENSG00000256108 ENSG00000256128
ENSG00000256155 ENSG00000256157 ENSG00000256164 ENSG00000256167 ENSG00000256171 ENSG00000256176 ENSG00000256206 ENSG00000256209 ENSG00000256237 ENSG00000256248 ENSG00000256262 ENSG00000256276 ENSG00000256292 ENSG00000256343 ENSG00000256351 ENSG00000256371 ENSG00000256372 ENSG00000256377 ENSG00000256407 ENSG00000256448 ENSG00000256450 ENSG00000256464 ENSG00000256500 ENSG00000256514 ENSG00000256540
ENSG00000256557 ENSG00000256566 ENSG00000256591 ENSG00000256594 ENSG00000256615 ENSG00000256632 ENSG00000256633 ENSG00000256640 ENSG00000256646 ENSG00000256663 ENSG00000256672 ENSG00000256704 ENSG00000256717 ENSG00000256720 ENSG00000256725 ENSG00000256742 ENSG00000256748 ENSG00000256779 ENSG00000256790 ENSG00000256799 ENSG00000256803 ENSG00000256804 ENSG00000256810 ENSG00000256825 ENSG00000256827
ENSG00000256843 ENSG00000256851 ENSG00000256852 ENSG00000256861 ENSG00000256879 ENSG00000256902 ENSG00000256913 ENSG00000256917 ENSG00000256925 ENSG00000256943 ENSG00000256948 ENSG00000256950 ENSG00000256951 ENSG00000256963 ENSG00000256966 ENSG00000256969 ENSG00000256982 ENSG00000256984 ENSG00000256987 ENSG00000257048 ENSG00000257052 ENSG00000257065 ENSG00000257078 ENSG00000257094 ENSG00000257114
ENSG00000257126 ENSG00000257129 ENSG00000257135 ENSG00000257155 ENSG00000257169 ENSG00000257179 ENSG00000257191 ENSG00000257199 ENSG00000257221 ENSG00000257252 ENSG00000257254 ENSG00000257275 ENSG00000257302 ENSG00000257303 ENSG00000257319 ENSG00000257327 ENSG00000257331 ENSG00000257336 ENSG00000257341 ENSG00000257355 ENSG00000257359 ENSG00000257360 ENSG00000257364 ENSG00000257379 ENSG00000257384
ENSG00000257389 ENSG00000257390 ENSG00000257402 ENSG00000257403 ENSG00000257405 ENSG00000257411 ENSG00000257415 ENSG00000257433 ENSG00000257444 ENSG00000257488 ENSG00000257489 ENSG00000257512 ENSG00000257520 ENSG00000257526 ENSG00000257545 ENSG00000257564 ENSG00000257576 ENSG00000257582 ENSG00000257599 ENSG00000257622 ENSG00000257624 ENSG00000257657 ENSG00000257658 ENSG00000257668 ENSG00000257674
ENSG00000257681 ENSG00000257718 ENSG00000257730 ENSG00000257767 ENSG00000257800 ENSG00000257802 ENSG00000257808 ENSG00000257818 ENSG00000257830 ENSG00000257839 ENSG00000257865 ENSG00000257878 ENSG00000257883 ENSG00000257896 ENSG00000257920 ENSG00000257921 ENSG00000257935 ENSG00000257953 ENSG00000257954 ENSG00000257956 ENSG00000257985 ENSG00000258010 ENSG00000258017 ENSG00000258018 ENSG00000258033
ENSG00000258036 ENSG00000258044 ENSG00000258048 ENSG00000258051 ENSG00000258071 ENSG00000258072 ENSG00000258074 ENSG00000258082 ENSG00000258086 ENSG00000258090 ENSG00000258091 ENSG00000258101 ENSG00000258114 ENSG00000258120 ENSG00000258128 ENSG00000258130 ENSG00000258159 ENSG00000258168 ENSG00000258186 ENSG00000258197 ENSG00000258210 ENSG00000258224 ENSG00000258225 ENSG00000258230 ENSG00000258251
ENSG00000258253 ENSG00000258256 ENSG00000258278 ENSG00000258285 ENSG00000258288 ENSG00000258290 ENSG00000258311 ENSG00000258316 ENSG00000258325 ENSG00000258352 ENSG00000258373 ENSG00000258376 ENSG00000258380 ENSG00000258384 ENSG00000258402 ENSG00000258404 ENSG00000258411 ENSG00000258415 ENSG00000258425 ENSG00000258445 ENSG00000258446 ENSG00000258457 ENSG00000258463 ENSG00000258465 ENSG00000258469
ENSG00000258476 ENSG00000258485 ENSG00000258491 ENSG00000258493 ENSG00000258504 ENSG00000258507 ENSG00000258529 ENSG00000258538 ENSG00000258539 ENSG00000258560 ENSG00000258563 ENSG00000258568 ENSG00000258569 ENSG00000258570 ENSG00000258582 ENSG00000258592 ENSG00000258595 ENSG00000258599 ENSG00000258605 ENSG00000258611 ENSG00000258615 ENSG00000258620 ENSG00000258623 ENSG00000258633 ENSG00000258636
ENSG00000258648 ENSG00000258653 ENSG00000258655 ENSG00000258656 ENSG00000258658 ENSG00000258666 ENSG00000258668 ENSG00000258674 ENSG00000258675 ENSG00000258677 ENSG00000258679 ENSG00000258689 ENSG00000258691 ENSG00000258704 ENSG00000258728 ENSG00000258740 ENSG00000258741 ENSG00000258743 ENSG00000258748 ENSG00000258752 ENSG00000258754 ENSG00000258759 ENSG00000258774 ENSG00000258777 ENSG00000258785
ENSG00000258790 ENSG00000258793 ENSG00000258802 ENSG00000258813 ENSG00000258881 ENSG00000258887 ENSG00000258917 ENSG00000258924 ENSG00000258935 ENSG00000258941 ENSG00000258944 ENSG00000258948 ENSG00000258956 ENSG00000258957 ENSG00000258959 ENSG00000258967 ENSG00000258968 ENSG00000258981 ENSG00000258982 ENSG00000258989 ENSG00000258990 ENSG00000258999 ENSG00000259003 ENSG00000259010 ENSG00000259013
ENSG00000259020 ENSG00000259031 ENSG00000259032 ENSG00000259053 ENSG00000259054 ENSG00000259059 ENSG00000259060 ENSG00000259066 ENSG00000259079 ENSG00000259080 ENSG00000259084 ENSG00000259088 ENSG00000259094 ENSG00000259096 ENSG00000259098 ENSG00000259115 ENSG00000259130 ENSG00000259132 ENSG00000259144 ENSG00000259155 ENSG00000259157 ENSG00000259161 ENSG00000259162 ENSG00000259164 ENSG00000259171
ENSG00000259192 ENSG00000259195 ENSG00000259205 ENSG00000259215 ENSG00000259217 ENSG00000259231 ENSG00000259232 ENSG00000259235 ENSG00000259238 ENSG00000259242 ENSG00000259246 ENSG00000259251 ENSG00000259258 ENSG00000259265 ENSG00000259269 ENSG00000259273 ENSG00000259275 ENSG00000259280 ENSG00000259285 ENSG00000259296 ENSG00000259308 ENSG00000259316 ENSG00000259318 ENSG00000259319 ENSG00000259337
ENSG00000259338 ENSG00000259341 ENSG00000259346 ENSG00000259347 ENSG00000259348 ENSG00000259349 ENSG00000259353 ENSG00000259354 ENSG00000259357 ENSG00000259358 ENSG00000259363 ENSG00000259370 ENSG00000259372 ENSG00000259374 ENSG00000259375 ENSG00000259393 ENSG00000259397 ENSG00000259404 ENSG00000259409 ENSG00000259413 ENSG00000259416 ENSG00000259418 ENSG00000259424 ENSG00000259430 ENSG00000259433
ENSG00000259434 ENSG00000259441 ENSG00000259461 ENSG00000259464 ENSG00000259467 ENSG00000259474 ENSG00000259475 ENSG00000259489 ENSG00000259493 ENSG00000259496 ENSG00000259498 ENSG00000259515 ENSG00000259521 ENSG00000259522 ENSG00000259529 ENSG00000259531 ENSG00000259532 ENSG00000259544 ENSG00000259546 ENSG00000259555 ENSG00000259557 ENSG00000259569 ENSG00000259577 ENSG00000259579 ENSG00000259581
ENSG00000259585 ENSG00000259592 ENSG00000259595 ENSG00000259603 ENSG00000259608 ENSG00000259609 ENSG00000259630 ENSG00000259632 ENSG00000259635 ENSG00000259641 ENSG00000259657 ENSG00000259664 ENSG00000259675 ENSG00000259677 ENSG00000259685 ENSG00000259687 ENSG00000259691 ENSG00000259695 ENSG00000259699 ENSG00000259700 ENSG00000259707 ENSG00000259709 ENSG00000259712 ENSG00000259717 ENSG00000259720
ENSG00000259725 ENSG00000259738 ENSG00000259747 ENSG00000259753 ENSG00000259755 ENSG00000259775 ENSG00000259781 ENSG00000259784 ENSG00000259788 ENSG00000259799 ENSG00000259826 ENSG00000259827 ENSG00000259838 ENSG00000259843 ENSG00000259848 ENSG00000259863 ENSG00000259867 ENSG00000259869 ENSG00000259910 ENSG00000259917 ENSG00000259923 ENSG00000259924 ENSG00000259931 ENSG00000259943 ENSG00000259950
ENSG00000259953 ENSG00000259970 ENSG00000259983 ENSG00000259984 ENSG00000259987 ENSG00000259996 ENSG00000260000 ENSG00000260005 ENSG00000260007 ENSG00000260018 ENSG00000260031 ENSG00000260036 ENSG00000260037 ENSG00000260057 ENSG00000260081 ENSG00000260082 ENSG00000260093 ENSG00000260101 ENSG00000260103 ENSG00000260112 ENSG00000260123 ENSG00000260148 ENSG00000260152 ENSG00000260156 ENSG00000260157
ENSG00000260165 ENSG00000260170 ENSG00000260173 ENSG00000260188 ENSG00000260213 ENSG00000260219 ENSG00000260233 ENSG00000260235 ENSG00000260240 ENSG00000260249 ENSG00000260274 ENSG00000260275 ENSG00000260281 ENSG00000260282 ENSG00000260285 ENSG00000260302 ENSG00000260318 ENSG00000260328 ENSG00000260338 ENSG00000260340 ENSG00000260341 ENSG00000260342 ENSG00000260347 ENSG00000260350 ENSG00000260352
ENSG00000260357 ENSG00000260371 ENSG00000260382 ENSG00000260403 ENSG00000260404 ENSG00000260411 ENSG00000260413 ENSG00000260430 ENSG00000260441 ENSG00000260443 ENSG00000260455 ENSG00000260469 ENSG00000260475 ENSG00000260479 ENSG00000260488 ENSG00000260490 ENSG00000260493 ENSG00000260498 ENSG00000260519 ENSG00000260521 ENSG00000260526 ENSG00000260537 ENSG00000260549 ENSG00000260565 ENSG00000260572
ENSG00000260584 ENSG00000260608 ENSG00000260641 ENSG00000260657 ENSG00000260658 ENSG00000260664 ENSG00000260668 ENSG00000260669 ENSG00000260688 ENSG00000260702 ENSG00000260714 ENSG00000260729 ENSG00000260735 ENSG00000260742 ENSG00000260774 ENSG00000260778 ENSG00000260803 ENSG00000260806 ENSG00000260812 ENSG00000260828 ENSG00000260837 ENSG00000260851 ENSG00000260861 ENSG00000260870 ENSG00000260874
ENSG00000260882 ENSG00000260892 ENSG00000260899 ENSG00000260908 ENSG00000260910 ENSG00000260914 ENSG00000260924 ENSG00000260927 ENSG00000260932 ENSG00000260944 ENSG00000260991 ENSG00000260992 ENSG00000261002 ENSG00000261017 ENSG00000261029 ENSG00000261054 ENSG00000261056 ENSG00000261067 ENSG00000261071 ENSG00000261072 ENSG00000261084 ENSG00000261130 ENSG00000261147 ENSG00000261197 ENSG00000261202
ENSG00000261215 ENSG00000261220 ENSG00000261226 ENSG00000261227 ENSG00000261239 ENSG00000261242 ENSG00000261245 ENSG00000261259 ENSG00000261295 ENSG00000261299 ENSG00000261303 ENSG00000261315 ENSG00000261317 ENSG00000261332 ENSG00000261333 ENSG00000261349 ENSG00000261395 ENSG00000261416 ENSG00000261420 ENSG00000261423 ENSG00000261427 ENSG00000261431 ENSG00000261437 ENSG00000261439 ENSG00000261442
ENSG00000261448 ENSG00000261459 ENSG00000261471 ENSG00000261472 ENSG00000261485 ENSG00000261487 ENSG00000261514 ENSG00000261548 ENSG00000261549 ENSG00000261553 ENSG00000261559 ENSG00000261574 ENSG00000261575 ENSG00000261595 ENSG00000261606 ENSG00000261611 ENSG00000261614 ENSG00000261635 ENSG00000261647 ENSG00000261680 ENSG00000261691 ENSG00000261702 ENSG00000261717 ENSG00000261719 ENSG00000261727
ENSG00000261732 ENSG00000261793 ENSG00000261800 ENSG00000261804 ENSG00000261832 ENSG00000261864 ENSG00000261882 ENSG00000261884 ENSG00000261886 ENSG00000261965 ENSG00000262001 ENSG00000262008 ENSG00000262067 ENSG00000262099 ENSG00000262133 ENSG00000262141 ENSG00000262147 ENSG00000262222 ENSG00000262294 ENSG00000262302 ENSG00000262304 ENSG00000262352 ENSG00000262400 ENSG00000262402 ENSG00000262408
ENSG00000262420 ENSG00000262445 ENSG00000262470 ENSG00000262481 ENSG00000262526 ENSG00000262560 ENSG00000262583 ENSG00000262587 ENSG00000262633 ENSG00000262660 ENSG00000262670 ENSG00000262678 ENSG00000262681 ENSG00000262692 ENSG00000262703 ENSG00000262708 ENSG00000262728 ENSG00000262730 ENSG00000262777 ENSG00000262810 ENSG00000262831 ENSG00000262879 ENSG00000262903 ENSG00000262920 ENSG00000263013
ENSG00000263020 ENSG00000263045 ENSG00000263050 ENSG00000263063 ENSG00000263082 ENSG00000263125 ENSG00000263126 ENSG00000263146 ENSG00000263212 ENSG00000263219 ENSG00000263293 ENSG00000263300 ENSG00000263307 ENSG00000263312 ENSG00000263326 ENSG00000263343 ENSG00000263345 ENSG00000263366 ENSG00000263370 ENSG00000263460 ENSG00000263503 ENSG00000263535 ENSG00000263551 ENSG00000263585 ENSG00000263606
ENSG00000263620 ENSG00000263627 ENSG00000263709 ENSG00000263729 ENSG00000263781 ENSG00000263788 ENSG00000263798 ENSG00000263809 ENSG00000263829 ENSG00000263862 ENSG00000263873 ENSG00000263884 ENSG00000263917 ENSG00000263934 ENSG00000263958 ENSG00000263963 ENSG00000264029 ENSG00000264031 ENSG00000264057 ENSG00000264066 ENSG00000264070 ENSG00000264093 ENSG00000264138 ENSG00000264148 ENSG00000264150
ENSG00000264186 ENSG00000264187 ENSG00000264193 ENSG00000264245 ENSG00000264300 ENSG00000264340 ENSG00000264345 ENSG00000264404 ENSG00000264431 ENSG00000264435 ENSG00000264443 ENSG00000264488 ENSG00000264538 ENSG00000264545 ENSG00000264575 ENSG00000264589 ENSG00000264644 ENSG00000264655 ENSG00000264659 ENSG00000264663 ENSG00000264668 ENSG00000264714 ENSG00000264772 ENSG00000264813 ENSG00000264834
ENSG00000264845 ENSG00000264860 ENSG00000264920 ENSG00000264943 ENSG00000264970 ENSG00000265008 ENSG00000265015 ENSG00000265028 ENSG00000265031 ENSG00000265099 ENSG00000265118 ENSG00000265125 ENSG00000265136 ENSG00000265168 ENSG00000265179 ENSG00000265257 ENSG00000265262 ENSG00000265293 ENSG00000265316 ENSG00000265342 ENSG00000265401 ENSG00000265408 ENSG00000265451 ENSG00000265453 ENSG00000265460
ENSG00000265574 ENSG00000265614 ENSG00000265690 ENSG00000265794 ENSG00000265798 ENSG00000265799 ENSG00000265815 ENSG00000265818 ENSG00000265853 ENSG00000265888 ENSG00000265897 ENSG00000265916 ENSG00000265934 ENSG00000265982 ENSG00000266009 ENSG00000266013 ENSG00000266036 ENSG00000266050 ENSG00000266086 ENSG00000266120 ENSG00000266149 ENSG00000266155 ENSG00000266184 ENSG00000266202 ENSG00000266208
ENSG00000266256 ENSG00000266296 ENSG00000266302 ENSG00000266356 ENSG00000266364 ENSG00000266441 ENSG00000266445 ENSG00000266473 ENSG00000266501 ENSG00000266535 ENSG00000266575 ENSG00000266648 ENSG00000266673 ENSG00000266718 ENSG00000266728 ENSG00000266771 ENSG00000266824 ENSG00000266844 ENSG00000266858 ENSG00000266865 ENSG00000266885 ENSG00000266891 ENSG00000266899 ENSG00000266904 ENSG00000266913
ENSG00000266920 ENSG00000266929 ENSG00000266933 ENSG00000266950 ENSG00000266953 ENSG00000266959 ENSG00000266969 ENSG00000266973 ENSG00000266978 ENSG00000266989 ENSG00000266994 ENSG00000267001 ENSG00000267002 ENSG00000267019 ENSG00000267022 ENSG00000267036 ENSG00000267046 ENSG00000267047 ENSG00000267048 ENSG00000267059 ENSG00000267063 ENSG00000267082 ENSG00000267084 ENSG00000267088 ENSG00000267102
ENSG00000267110 ENSG00000267113 ENSG00000267120 ENSG00000267121 ENSG00000267125 ENSG00000267129 ENSG00000267140 ENSG00000267142 ENSG00000267144 ENSG00000267145 ENSG00000267146 ENSG00000267147 ENSG00000267148 ENSG00000267150 ENSG00000267153 ENSG00000267166 ENSG00000267168 ENSG00000267170 ENSG00000267173 ENSG00000267174 ENSG00000267179 ENSG00000267180 ENSG00000267185 ENSG00000267188 ENSG00000267191
ENSG00000267220 ENSG00000267227 ENSG00000267228 ENSG00000267239 ENSG00000267241 ENSG00000267245 ENSG00000267261 ENSG00000267265 ENSG00000267268 ENSG00000267278 ENSG00000267280 ENSG00000267282 ENSG00000267287 ENSG00000267292 ENSG00000267299 ENSG00000267303 ENSG00000267312 ENSG00000267314 ENSG00000267315 ENSG00000267321 ENSG00000267322 ENSG00000267325 ENSG00000267332 ENSG00000267334 ENSG00000267335
ENSG00000267336 ENSG00000267340 ENSG00000267348 ENSG00000267352 ENSG00000267360 ENSG00000267375 ENSG00000267376 ENSG00000267383 ENSG00000267385 ENSG00000267395 ENSG00000267396 ENSG00000267404 ENSG00000267408 ENSG00000267409 ENSG00000267416 ENSG00000267417 ENSG00000267422 ENSG00000267426 ENSG00000267432 ENSG00000267436 ENSG00000267441 ENSG00000267472 ENSG00000267475 ENSG00000267477 ENSG00000267506
ENSG00000267517 ENSG00000267519 ENSG00000267530 ENSG00000267532 ENSG00000267533 ENSG00000267550 ENSG00000267552 ENSG00000267559 ENSG00000267561 ENSG00000267570 ENSG00000267581 ENSG00000267582 ENSG00000267583 ENSG00000267592 ENSG00000267594 ENSG00000267595 ENSG00000267597 ENSG00000267598 ENSG00000267604 ENSG00000267609 ENSG00000267618 ENSG00000267623 ENSG00000267629 ENSG00000267640 ENSG00000267642
ENSG00000267648 ENSG00000267653 ENSG00000267654 ENSG00000267656 ENSG00000267658 ENSG00000267662 ENSG00000267676 ENSG00000267681 ENSG00000267699 ENSG00000267706 ENSG00000267708 ENSG00000267714 ENSG00000267717 ENSG00000267725 ENSG00000267736 ENSG00000267737 ENSG00000267740 ENSG00000267742 ENSG00000267744 ENSG00000267745 ENSG00000267748 ENSG00000267750 ENSG00000267751 ENSG00000267760 ENSG00000267764

Factor: KMT2A (lysine methyltransferase 2A)
